GO term: regulation of trophoblast cell migration
Species: Rattus norvegicus
Database: Gene Ontology annotations
Description: Any process that modulates the frequency, rate or extent of trophoblast cell migration.
Identifier: GO:1901163
Parent terms: is a regulation of cell migration
Regulates: regulates trophoblast cell migration
Child terms with annotated genes: negative regulation of trophoblast cell migration (8); positive regulation of trophoblast cell migration (7)
Aspect: biological process
Evidence codes: IMP mutant phenotype; ISO sequence orthology

Genes annotated directly (3):
- Ythdf3 (YTH N6-methyladenosine RNA binding protein F3): involved in, ISO
- Fbn2 (fibrillin 2): involved in, ISO
- Mmp12 (matrix metallopeptidase 12): involved in, IMP PMID:27807143

Further genes annotated to more specific terms (15):
Acvr1b, Acvr1c, Ago2, Apela, Arhgdib, C1qbp, Calr, Gja1, Mir15b, Mir16-2, Nodal, Smurf2, Syde1, Timp1, Vegfa
